# Small GTPase superfamily

Organism: Homo sapiens
Source: Harmonizome dataset InterPro Predicted Protein Domain Annotations
Set type: protein domain
Association: protein-protein domain associations by sequence similarity to domain signatures
Measurement: association by computational motif search

Genes (136):
RAB6A RAB7B RHOA CPLANE2 ARFRP1 RAB3B RASL11B RHOQ RAB17 RAB7A RHEB RAB32 RAB28 RHOV RASL11A RAB14 RASD2 RAN GEM RAB41 RABL2B RASD1 RAB30 ARHGAP5 IFT22
LRRK2 RHOF RAC3 RABL3 RAB21 RHOH RAB27B RAB12 RAB4A RAB11A RAB23 RND1 RERGL RAB18 RHOBTB1 HRAS RALB RAB6B IFT27 RAB5A RASL12 RAB31 RAB33A RAB34 RHOT1
RAB3A RAB39A RAB9A RAB20 RRAD RAB40B RABL2A RABL6 CDC42 DNAJC27 RAB22A RHOU RAB10 RAB25 REM2 RAB15 RND2 DIRAS2 RAB2A RAB35 RHOBTB3 ARHGAP35 RND3 RAB40A RASL10A
RHOBTB2 RAB38 NKIRAS2 RASL10B RAB1A NRAS RAB40AL DIRAS1 RHOC RAB2B RAB6C RIT1 RAB36 RRAS2 RAB11B RAB5C RAB39B ERAS KRAS RHOG RALA RHOD DIRAS3 RAB8A RHOT2
RAB37 RAP2A RAB19 RAB5B RAP2B RAB4B RHOJ RAB43 RAB3D RAP1B MRAS RAC1 RAB29 RAB13 RHEBL1 RIT2 RAB26 RAP1A ARL4A RHOB RAB33B RAB3C RAB1B RAB42 RAB40C
RAB24 RERG RASEF RRAS RAB27A RAB8B RAP2C REM1 RAB9B NKIRAS1 RAC2

Link: https://www.ebi.ac.uk/interpro/entry/IPR001806
